CFTR
Homo sapiens, Harmonizome dataset Pathway Commons Protein-Protein Interactions

cystic fibrosis transmembrane conductance regulator (ATP-binding cassette sub-family C, member 7). This gene encodes a member of the ATP-binding cassette (ABC) transporter superfamily. ABC proteins transport various molecules across extra- and intra-cellular membranes. ABC genes are divided into seven distinct subfamilies (ABC1, MDR/TAP, MRP, ALD, OABP, GCN20, White). This protein is a member of the MRP subfamily that is involved in multi-drug resistance. The encoded protein functions as a chloride channel and controls the regulation of other transport pathways. Mutations in this gene are associated with the autosomal recessive disorders cystic fibrosis and congenital bilateral aplasia of the vas deferens. Alternatively spliced transcript variants have been described, many of which result from mutations in this gene. [provided by RefSeq, Jul 2008] (NCBI Entrez Gene Database, 1080)

Link: http://www.ncbi.nlm.nih.gov/gene/1080
Set type: interacting protein
Association: protein-protein associations from low-throughput or high-throughput protein-protein interaction data
Measurement: association by data aggregation

Genes (237):
PRKCA, SLC4A7, CCT4, HSPA2, LIN7C, KIF5C, NHERF1, MYH9, ERLIN2, HDAC6, CAND1, AP1B1, JKAMP, GOPC, MS4A5, CCDC51, RAB5A, PPP2R2B, TJP1, TMEM43, UBC, HSPA7, NHERF4, WFS1, IPO9,
SEPTIN9, HSPA8, SUMO1, COPB1, NHERF2, FAT1, PLEKHA6, HAX1, NHS, KRT18, KIF3A, STIP1, USP10, GNAI2, VPS4A, NPEPPS, REPS1, USP9X, ADCY8, CLCN3, IPO5, IPO7, BCR, RYR3, PPP2CA,
ERBIN, UBB, DCLK1, PRKACA, PSMA3, CALU, AMFR, PPP2R1A, SNX9, KIF5B, CLCA1, PSMB4, XPNPEP3, LIMA1, DNAJB1, IPO11, SLC9A6, TMOD3, KRT8, CDH1, HSPA6, MUC13, SLC9A2, PRKAR2A, PSMB3,
PSMD11, PRKDC, SNHG32, PLD2, VIPR1, HSPD1, LMTK2, SLC26A8, PSMD2, CLTCL1, HSPA9, HSPH1, VIM, DSG1, RYK, DNAJC5, ANO1, P4HA1, ABCC4, SEPTIN11, LMO7, UBE2I, EXO1, SEC61A2, SLC4A8,
PDCD6, HSPA1L, VCP, RHOT1, MED12, CANX, PKD1, EZR, ATP2A3, HSPA4, STX1A, RCN1, ATP2A1, TPM3, PRKG1, LMNA, MARCKSL1, EMD, PPP2R1B, KPNB1, DAB2, DNAJA1, ESYT1, SQSTM1, AIFM1,
SEPTIN6, STUB1, PDZK1, TRIP12, NEDD4, CLTA, ELOC, COMMD1, FARSA, CLINT1, GNA11, CBL, CSE1L, PSAP, TIAM1, KCNJ1, EEA1, PRKCE, TNPO3, SH3BGRL2, FAM120A, LGALS3, CSTB, XRCC6, PRKAA1,
CD59, SFXN3, UBE3A, BCAP31, PCDHB8, ACTB, AHSA1, S100A7, XPO1, SUMO2, RNF5, B3GNT9, PCMT1, RAN, KRT10, DNAJA2, LRRFIP2, ELOB, DTL, MUC2, EMC2, RCN2, PSMB1, HSP90AB1, TCP1,
BAG2, IL1RAPL1, TJP3, FLOT2, CAPRIN1, HCLS1, WSB1, KRT17, SEC61A1, SVIL, SIGMAR1, AKAP6, APOA2, GORASP2, HSPB2, PPP2R2A, SPTLC1, CFL1, EPCAM, TFG, RAB11A, USP19, ATP2A2, LGALS4, EPS8,
SORL1, UBE2J1, S100A9, SNAP23, HSPB1, HSPA5, ERLIN1, HSP90AA1, PPIB, SQOR, LPAR2, ATXN2L, PSME2, CSNK2A1, SUMO3, NRIP3, RANBP1, CASP14, PSMC4, PTGES3, ATAD3A, CEP170, MARCHF2, GRN, SNX4,
CAPNS1, A2M, RYR2, RACK1, KRT9, HACD3, BAG1, CCT3, APC, THEM6, DERL1, HSPA1B
